Organism: Rattus norvegicus
Source: Gene Ontology annotations
Aspect: biological process
Evidence codes: IBA biological aspect of ancestor; IEA electronic annotation; IMP mutant phenotype; ISO sequence orthology; ISS sequence or structural similarity

Genes annotated directly (11):
- Cited2 (Cbp/p300 interacting transactivator with ED-rich tail 2): involved in, ISS; ISO
- Flcn (folliculin): acts upstream of or within, ISO | involved in, ISS; IBA
- Furin (furin (paired basic amino acid cleaving enzyme)): involved in, IMP PMID:15194465
- Got1 (glutamic-oxaloacetic transaminase 1): involved in, IMP PMID:26880260
- Hsp90ab1 (heat shock protein 90 alpha family class B member 1): involved in, ISS; ISO
- Mir21 (microRNA 21): acts upstream of, ISO
- Nrros (negative regulator of reactive oxygen species): involved in, ISS; IEA; ISO
- Rnf111 (ring finger protein 111): acts upstream of or within, ISO | involved in, ISO
- Sdcbp (syndecan binding protein): involved in, ISS; IBA; ISO
- Tgfbr3: acts upstream of or within, ISO | involved in, IMP PMID:8106553; IEA
- Tsc22d1 (TSC22 domain family, member 1): involved in, ISS; ISO

Genes annotated directly: acts upstream of or within, ISO (4):
Axin1, Itga8, Npnt, Slc2a10

Genes annotated directly: involved in, IEA; ISO (5):
Fermt1 Lrg1 Smad4 Thbs1 Twsg1

Genes annotated directly: involved in, ISO (16):
Adissp, Cdkn1c, Cdkn2b, Crebbp, Ep300, Gipc1, Hipk2, Ing2, Men1, Mir30b, Myocd, Rgs19, Snw1, Stk11, Tgfb1i1, Zeb2

GO term: positive regulation of transforming growth factor beta receptor signaling pathway
Any process that activates or increases the frequency, rate or extent of TGF-beta receptor signaling pathway activity.
Identifier: GO:0030511
Synonyms: positive regulation of TGF-beta receptor signaling pathway; positive regulation of TGFbeta receptor signaling pathway; positive regulation of transforming growth factor beta receptor signalling pathway; up regulation of transforming growth factor beta receptor signaling pathway; up-regulation of transforming growth factor beta receptor signaling pathway; upregulation of transforming growth factor beta receptor signaling pathway
Parent terms: is a regulation of transforming growth factor beta receptor signaling pathway; is a positive regulation of transmembrane receptor protein serine/threonine kinase signaling pathway; is a positive regulation of cellular response to transforming growth factor beta stimulus
Regulates: positively regulates transforming growth factor beta receptor signaling pathway
